# resistance to chemicals: decreased (acetic acid) (part 1 of 2)

Organism: Saccharomyces cerevisiae S288C
Source: Saccharomyces Genome Database phenotype annotations

Genes whose perturbation gives this phenotype (429):
- ACS1 (acetate--CoA ligase 1): null, classical genetics, decreased viability, and by extension lifespan, relative to wt cells on plates containing acetic aci PMID:37796660
- ADH1: null, systematic mutation set, no growth observed relative to wt PMID:38419072
- ADK1: null, systematic mutation set, slight to moderate growth inhibition relative to wt PMID:38419072
- ADY2: dominant negative, classical genetics PMID:17233767
- AFG3: null, systematic mutation set, slight to moderate growth inhibition relative to wt PMID:38419072
- AGP2: null, systematic mutation set, slight to moderate growth inhibition relative to wt PMID:38419072
- AIM10: null, systematic mutation set, slight to moderate growth inhibition relative to wt PMID:38419072
- AIM22: null, systematic mutation set, slight to moderate growth inhibition relative to wt PMID:38419072
- AIM29: null, systematic mutation set, slight to moderate growth inhibition relative to wt PMID:38419072
- AIM4: null, systematic mutation set, slight to moderate growth inhibition relative to wt PMID:38419072
- AKR1: null, systematic mutation set, no growth observed relative to wt PMID:38419072
- ALF1: null, systematic mutation set, slight to moderate growth inhibition relative to wt PMID:38419072
- AMD1: null, systematic mutation set, slight to moderate growth inhibition relative to wt PMID:38419072
- APQ12: null, systematic mutation set, slight to moderate growth inhibition relative to wt PMID:38419072
- APQ13: null, systematic mutation set, slight to moderate growth inhibition relative to wt PMID:38419072
- ARC1: null, systematic mutation set, slight to moderate growth inhibition relative to wt PMID:38419072
- ARC18 (Arc18p): null, systematic mutation set, slight to moderate growth inhibition relative to wt PMID:38419072
- ARF1: null, systematic mutation set, slight to moderate growth inhibition relative to wt PMID:38419072
- ARL1: null, systematic mutation set, slight to moderate growth inhibition relative to wt PMID:38419072
- ARO1: null, systematic mutation set, slight to moderate growth inhibition relative to wt PMID:38419072
- ARO7: null, systematic mutation set, slight to moderate growth inhibition relative to wt PMID:38419072
- ARP5 (actin-related protein ARP5): null, systematic mutation set, slight to moderate growth inhibition relative to wt PMID:38419072
- ARP8: null, systematic mutation set, slight to moderate growth inhibition relative to wt PMID:38419072
- ASC1: null, systematic mutation set, slight to moderate growth inhibition relative to wt PMID:38419072
- ASF1: null, systematic mutation set, slight to moderate growth inhibition relative to wt PMID:38419072
- ATG20: null, systematic mutation set, slight to moderate growth inhibition relative to wt PMID:38419072
- ATG22: null, classical genetics PMID:31890026
- ATO2: dominant negative, classical genetics PMID:17233767
- ATP1: null, systematic mutation set, slight to moderate growth inhibition relative to wt PMID:38419072
- ATP12 (ATP synthase complex assembly protein ATP12): null, systematic mutation set, slight to moderate growth inhibition relative to wt PMID:38419072
- ATP15: overexpression, classical genetics, overexpression severely inhibits growth in the presence of acetic acid PMID:37919660; null, systematic mutation set, slight to moderate growth inhibition relative to wt PMID:38419072
- ATP25: null, systematic mutation set, slight to moderate growth inhibition relative to wt PMID:38419072
- BAP2: null, systematic mutation set, slight to moderate growth inhibition relative to wt PMID:38419072
- BRO1: null, systematic mutation set, slight to moderate growth inhibition relative to wt PMID:38419072
- BRP1: null, systematic mutation set, no growth observed relative to wt PMID:38419072
- BST1: null, systematic mutation set, slight to moderate growth inhibition relative to wt PMID:38419072
- BUD13: null, systematic mutation set, slight to moderate growth inhibition relative to wt PMID:38419072
- BUD19: null, systematic mutation set, slight to moderate growth inhibition relative to wt PMID:38419072
- BUD23: null, systematic mutation set, slight to moderate growth inhibition relative to wt PMID:38419072
- BUD25: null, systematic mutation set, slight to moderate growth inhibition relative to wt PMID:38419072
- BUD27 (prefoldin-like protein): null, systematic mutation set, slight to moderate growth inhibition relative to wt PMID:38419072
- BUD28: null, systematic mutation set, slight to moderate growth inhibition relative to wt PMID:38419072
- BUD30: null, systematic mutation set, no growth observed relative to wt PMID:38419072
- BUD31: null, systematic mutation set, slight to moderate growth inhibition relative to wt PMID:38419072
- BUD32: null, systematic mutation set, no growth observed relative to wt PMID:38419072
- BUR2: null, systematic mutation set, slight to moderate growth inhibition relative to wt PMID:38419072
- CAX4: null, systematic mutation set, no growth observed relative to wt PMID:38419072
- CBF1: null, systematic mutation set, slight to moderate growth inhibition relative to wt PMID:38419072
- CBS2: null, systematic mutation set, slight to moderate growth inhibition relative to wt PMID:38419072
- CCR4: null, systematic mutation set, slight to moderate growth inhibition relative to wt PMID:38419072
- CDC26: null, systematic mutation set, slight to moderate growth inhibition relative to wt PMID:38419072
- CDC50: null, systematic mutation set, no growth observed relative to wt PMID:38419072
- CDC73: null, classical genetics, slower growth relative to wt PMID:38467538
- CEM1: null, systematic mutation set, slight to moderate growth inhibition relative to wt PMID:38419072
- CHS1 (chitin synthase CHS1): null, systematic mutation set, slight to moderate growth inhibition relative to wt PMID:38419072
- CIK1: null, systematic mutation set, slight to moderate growth inhibition relative to wt PMID:38419072
- CKA2: null, systematic mutation set, slight to moderate growth inhibition relative to wt PMID:38419072
- COA2: null, systematic mutation set, slight to moderate growth inhibition relative to wt PMID:38419072
- COA3: null, systematic mutation set, slight to moderate growth inhibition relative to wt PMID:38419072
- COG5: null, systematic mutation set, slight to moderate growth inhibition relative to wt PMID:38419072
- COQ1: null, systematic mutation set, slight to moderate growth inhibition relative to wt PMID:38419072
- COQ4: null, systematic mutation set, slight to moderate growth inhibition relative to wt PMID:38419072
- COX6: null, systematic mutation set, slight to moderate growth inhibition relative to wt PMID:38419072
- CSE2: null, systematic mutation set, slight to moderate growth inhibition relative to wt PMID:38419072
- CTK1: null, systematic mutation set, slight to moderate growth inhibition relative to wt PMID:38419072
- CTK2: null, systematic mutation set, no growth observed relative to wt PMID:38419072
- CTK3: null, systematic mutation set, slight to moderate growth inhibition relative to wt PMID:38419072
- CTR9: null, systematic mutation set, slight to moderate growth inhibition relative to wt PMID:38419072
- CYS4: null, systematic mutation set, slight to moderate growth inhibition relative to wt PMID:38419072
- DAL81: null, systematic mutation set, slight to moderate growth inhibition relative to wt PMID:38419072
- DBF2: null, systematic mutation set, slight to moderate growth inhibition relative to wt PMID:38419072
- DBP7: null, systematic mutation set, no growth observed relative to wt PMID:38419072
- DEG1: null, systematic mutation set, slight to moderate growth inhibition relative to wt PMID:38419072
- DHH1 (DExD/H-box ATP-dependent RNA helicase DHH1): null, systematic mutation set, slight to moderate growth inhibition relative to wt PMID:38419072
- DIA2: null, systematic mutation set, slight to moderate growth inhibition relative to wt PMID:38419072
- DID4: null, systematic mutation set, slight to moderate growth inhibition relative to wt PMID:38419072
- DOA4: null, systematic mutation set, slight to moderate growth inhibition relative to wt PMID:38419072
- DOC1: null, systematic mutation set, slight to moderate growth inhibition relative to wt PMID:38419072
- DOM34 (ribosome dissociation factor DOM34): null, classical genetics PMID:29158977
- DRS2 (aminophospholipid-translocating P4-type ATPase DRS2): null, systematic mutation set, slight to moderate growth inhibition relative to wt PMID:38419072
- DSE1: null, classical genetics, decreased viability, and by extension lifespan, relative to wt cells on plates containing acetic aci PMID:37796660
- DSE2: null, classical genetics, decreased viability, and by extension lifespan, relative to wt cells on plates containing acetic aci PMID:37796660
- DSS1: null, systematic mutation set, slight to moderate growth inhibition relative to wt PMID:38419072
- EAP1: null, systematic mutation set, slight to moderate growth inhibition relative to wt PMID:38419072
- ECM33: null, systematic mutation set, slight to moderate growth inhibition relative to wt PMID:38419072
- EFG1: null, systematic mutation set, no growth observed relative to wt PMID:38419072
- EGT2: null, classical genetics, decreased viability, and by extension lifespan, relative to wt cells on plates containing acetic aci PMID:37796660
- ELO2: null, systematic mutation set, slight to moderate growth inhibition relative to wt PMID:38419072
- ELO3: null, systematic mutation set, slight to moderate growth inhibition relative to wt PMID:38419072
- ELP3: null, systematic mutation set, slight to moderate growth inhibition relative to wt PMID:38419072
- EMC2: null, systematic mutation set, slight to moderate growth inhibition relative to wt PMID:38419072
- EMI1: null, systematic mutation set, slight to moderate growth inhibition relative to wt PMID:38419072
- EOS1 (Eos1p): null, systematic mutation set, slight to moderate growth inhibition relative to wt PMID:38419072
- ERG2: null, systematic mutation set, no growth observed relative to wt PMID:38419072
- ERG24: null, systematic mutation set, slight to moderate growth inhibition relative to wt PMID:38419072
- ERG28: null, systematic mutation set, no growth observed relative to wt PMID:38419072
- ERG4 (delta(24(24(1)))-sterol reductase): null, systematic mutation set, no growth observed relative to wt PMID:38419072
- ERG5 (C-22 sterol desaturase): null, systematic mutation set, slight to moderate growth inhibition relative to wt PMID:38419072
- ERV14: null, systematic mutation set, slight to moderate growth inhibition relative to wt PMID:38419072
- ESC2: null, systematic mutation set, slight to moderate growth inhibition relative to wt PMID:38419072
- EST1 (Est1p): null, systematic mutation set, slight to moderate growth inhibition relative to wt PMID:38419072
- ETR1: null, classical genetics, decreased viability, and by extension lifespan, relative to wt cells on plates containing acetic aci PMID:37796660; null, systematic mutation set, slight to moderate growth inhibition relative to wt PMID:38419072
- FES1: null, systematic mutation set, slight to moderate growth inhibition relative to wt PMID:38419072
- FKS1: null, systematic mutation set, slight to moderate growth inhibition relative to wt PMID:38419072
- FMP48: null, classical genetics, moderately increased lag time before mutant begins growing under acetic acid stress PMID:20955010
- FRE8: null, systematic mutation set, slight to moderate growth inhibition relative to wt PMID:38419072
- GAL11: null, systematic mutation set, no growth observed relative to wt PMID:38419072
- GAS1: null, systematic mutation set, slight to moderate growth inhibition relative to wt PMID:38419072
- GCR2: null, systematic mutation set, slight to moderate growth inhibition relative to wt PMID:38419072
- GEP4: null, systematic mutation set, slight to moderate growth inhibition relative to wt PMID:38419072
- GET2 (GET complex subunit GET2): null, systematic mutation set, slight to moderate growth inhibition relative to wt PMID:38419072
- GET3: null, systematic mutation set, slight to moderate growth inhibition relative to wt PMID:38419072
- GIN4: null, systematic mutation set, slight to moderate growth inhibition relative to wt PMID:38419072
- GLO3: null, systematic mutation set, slight to moderate growth inhibition relative to wt PMID:38419072
- GLY1: null, systematic mutation set, slight to moderate growth inhibition relative to wt PMID:38419072
- GND1: null, systematic mutation set, slight to moderate growth inhibition relative to wt PMID:38419072; null, classical genetics, growth completely inhibited in the presence of 60-75 mM acetic acid using spot assays, significantly PMID:38708451; null, classical genetics, glucose-containing, partial inhibition of growth at 20–30 mM acetic acid and strong inhibition at 40 mM and above after  PMID:39273244
- GON7: null, systematic mutation set, no growth observed relative to wt PMID:38419072
- GPH1: null, systematic mutation set, slight to moderate growth inhibition relative to wt PMID:38419072
- GPP2: null, classical genetics, slightly increased lag time before mutant begins growing under acetic acid stress PMID:20955010
- GTR2: null, systematic mutation set, slight to moderate growth inhibition relative to wt PMID:38419072
- GUP1: null, classical genetics, minor growth defect PMID:17042752; null, classical genetics, small increase in sensitivity at 80 mM, but greater sensitivity relative to wt at 100 mM PMID:22617017
- HAA1: null, classical genetics PMID:16176797
- HIS3: null, classical genetics PMID:23828602
- HIT1: null, systematic mutation set, slight to moderate growth inhibition relative to wt PMID:38419072
- HMO1: null, systematic mutation set, no growth observed relative to wt PMID:38419072
- HOC1 (alpha-1,6-mannosyltransferase): null, systematic mutation set, slight to moderate growth inhibition relative to wt PMID:38419072
- HPR1: null, systematic mutation set, slight to moderate growth inhibition relative to wt PMID:38419072
- HRK1: null, classical genetics, greatly increased lag time before mutant begins growing under acetic acid stress PMID:20955010; null, systematic mutation set, slight to moderate growth inhibition relative to wt PMID:38419072
- HSC82: null, classical genetics PMID:29158977
- HTZ1: null, systematic mutation set, slight to moderate growth inhibition relative to wt PMID:38419072
- HUR1: null, systematic mutation set, slight to moderate growth inhibition relative to wt PMID:38419072
- HXK2: null, classical genetics, 80 mM and 120mM of acetic acid for up to 200 minutes at 30 d PMID:24089630
- IBA57: null, systematic mutation set, slight to moderate growth inhibition relative to wt PMID:38419072
- ICL1: null, classical genetics, decreased resistance to acetic acid at pH 4 PMID:23159490
- ICY1: null, classical genetics, slightly increased lag time before mutant begins growing under acetic acid stress PMID:20955010
- IES6: null, systematic mutation set, no growth observed relative to wt PMID:38419072
- ILM1: null, systematic mutation set, slight to moderate growth inhibition relative to wt PMID:38419072
- ILV1: null, systematic mutation set, slight to moderate growth inhibition relative to wt PMID:38419072
- INM1: null, classical genetics, slightly increased lag time before mutant begins growing under acetic acid stress PMID:20955010
- INO80: null, classical genetics PMID:39853180
- IPK1: null, systematic mutation set, slight to moderate growth inhibition relative to wt PMID:38419072
- IRC13: null, systematic mutation set, slight to moderate growth inhibition relative to wt PMID:38419072
- IRS4: null, systematic mutation set, slight to moderate growth inhibition relative to wt PMID:38419072
- ISA1: null, systematic mutation set, slight to moderate growth inhibition relative to wt PMID:38419072
- ISA2: null, systematic mutation set, slight to moderate growth inhibition relative to wt PMID:38419072
- KCS1: null, systematic mutation set, slight to moderate growth inhibition relative to wt PMID:38419072
- KES1: null, systematic mutation set, slight to moderate growth inhibition relative to wt PMID:38419072
- LAT1: null, systematic mutation set, slight to moderate growth inhibition relative to wt PMID:38419072
- LDB17 (Ldb17p): null, systematic mutation set, slight to moderate growth inhibition relative to wt PMID:38419072
- LEM3: null, systematic mutation set, slight to moderate growth inhibition relative to wt PMID:38419072
- LEU2: null, classical genetics PMID:21919885; null, classical genetics PMID:23828602
- LOA1: null, systematic mutation set, slight to moderate growth inhibition relative to wt PMID:38419072
- LOC1: null, systematic mutation set, no growth observed relative to wt PMID:38419072
- LSM4: reduction of function, classical genetics PMID:37762007
- LSM6: null, systematic mutation set, slight to moderate growth inhibition relative to wt PMID:38419072
- LYS2: null, classical genetics PMID:23828602
- LYS20: null, systematic mutation set, slight to moderate growth inhibition relative to wt PMID:38419072
- MAP1: null, systematic mutation set, slight to moderate growth inhibition relative to wt PMID:38419072
- MDJ1: null, systematic mutation set, no growth observed relative to wt PMID:38419072
- MDM20: null, systematic mutation set, slight to moderate growth inhibition relative to wt PMID:38419072
- MED1: null, systematic mutation set, slight to moderate growth inhibition relative to wt PMID:38419072
- MED2: null, systematic mutation set, slight to moderate growth inhibition relative to wt PMID:38419072
- MET7: null, systematic mutation set, slight to moderate growth inhibition relative to wt PMID:38419072
- MGA2: null, systematic mutation set, slight to moderate growth inhibition relative to wt PMID:38419072
- MGM1: null, systematic mutation set, slight to moderate growth inhibition relative to wt PMID:38419072
- MIR1: null, systematic mutation set, slight to moderate growth inhibition relative to wt PMID:38419072
- MKS1: null, systematic mutation set, slight to moderate growth inhibition relative to wt PMID:38419072
- MNN10: null, systematic mutation set, no growth observed relative to wt PMID:38419072
- MNN9: null, systematic mutation set, no growth observed relative to wt PMID:38419072
- MOG1: null, systematic mutation set, slight to moderate growth inhibition relative to wt PMID:38419072
- MRH1: null, classical genetics, hypersensitive to acetic acid PMID:38159116
- MRP2: null, systematic mutation set, slight to moderate growth inhibition relative to wt PMID:38419072
- MRP4: null, systematic mutation set, slight to moderate growth inhibition relative to wt PMID:38419072
- MRP49: null, systematic mutation set, slight to moderate growth inhibition relative to wt PMID:38419072
- MRPL24: null, systematic mutation set, slight to moderate growth inhibition relative to wt PMID:38419072
- MRPL33: null, systematic mutation set, slight to moderate growth inhibition relative to wt PMID:38419072
- MRPL36: null, systematic mutation set, slight to moderate growth inhibition relative to wt PMID:38419072
- MRPL38: null, systematic mutation set, slight to moderate growth inhibition relative to wt PMID:38419072
- MRPL49: null, systematic mutation set, slight to moderate growth inhibition relative to wt PMID:38419072
- MRPL51: null, systematic mutation set, slight to moderate growth inhibition relative to wt PMID:38419072
- MRPL9: null, systematic mutation set, slight to moderate growth inhibition relative to wt PMID:38419072
- MRPS12: null, systematic mutation set, slight to moderate growth inhibition relative to wt PMID:38419072
- MRS1: null, systematic mutation set, slight to moderate growth inhibition relative to wt PMID:38419072
- MRT4: null, systematic mutation set, slight to moderate growth inhibition relative to wt PMID:38419072
- MSY1: null, systematic mutation set, slight to moderate growth inhibition relative to wt PMID:38419072
- MTC1: null, systematic mutation set, slight to moderate growth inhibition relative to wt PMID:38419072
- MTF1: null, systematic mutation set, slight to moderate growth inhibition relative to wt PMID:38419072
- MTF2: null, systematic mutation set, slight to moderate growth inhibition relative to wt PMID:38419072
- MTG1: null, systematic mutation set, slight to moderate growth inhibition relative to wt PMID:38419072
- MTQ2: null, systematic mutation set, slight to moderate growth inhibition relative to wt PMID:38419072
- NAT3 (peptide alpha-N-acetyltransferase complex B subunit NAT3): null, systematic mutation set, slight to moderate growth inhibition relative to wt PMID:38419072
- NGL2: null, systematic mutation set, slight to moderate growth inhibition relative to wt PMID:38419072
- NNR1: null, classical genetics, moderately increased lag time before mutant begins growing under acetic acid stress PMID:20955010
- NPR1: null, systematic mutation set, slight to moderate growth inhibition relative to wt PMID:38419072
- NRG1: null, classical genetics, moderately increased lag time before mutant begins growing under acetic acid stress PMID:20955010
- NRP1: null, systematic mutation set, slight to moderate growth inhibition relative to wt PMID:38419072
- NUP133: null, systematic mutation set, slight to moderate growth inhibition relative to wt PMID:38419072
- NUP84: null, systematic mutation set, slight to moderate growth inhibition relative to wt PMID:38419072
- OAR1: null, systematic mutation set, slight to moderate growth inhibition relative to wt PMID:38419072
- OCH1: null, systematic mutation set, no growth observed relative to wt PMID:38419072
- OCT1: null, systematic mutation set, slight to moderate growth inhibition relative to wt PMID:38419072
- OPI3 (bifunctional phosphatidyl-N-methylethanolamine N-methyltransferase/phosphatidyl-N-dimethylethanolamine N-methyltransferase): null, systematic mutation set, slight to moderate growth inhibition relative to wt PMID:38419072
- OPI7: null, systematic mutation set, slight to moderate growth inhibition relative to wt PMID:38419072
- OST4: null, systematic mutation set, slight to moderate growth inhibition relative to wt PMID:38419072
- OXA1: null, systematic mutation set, slight to moderate growth inhibition relative to wt PMID:38419072
- PAF1: null, classical genetics, decreased viability, and by extension lifespan, relative to wt cells on plates containing acetic aci PMID:37796660
- PAL1: null, systematic mutation set, slight to moderate growth inhibition relative to wt PMID:38419072
- PAR32: null, systematic mutation set, slight to moderate growth inhibition relative to wt PMID:38419072
- PAU2: null, systematic mutation set, slight to moderate growth inhibition relative to wt PMID:38419072
- PCK1: null, classical genetics, decreased resistance to acetic acid at pH 4 PMID:23159490
- PCL10: null, classical genetics, slightly increased lag time before mutant begins growing under acetic acid stress PMID:20955010
- PDR18: null, classical genetics PMID:29777118
- PDX3: null, systematic mutation set, no growth observed relative to wt PMID:38419072
- PEP3: null, systematic mutation set, slight to moderate growth inhibition relative to wt PMID:38419072
- PEP4: null, classical genetics PMID:23220089
- PER1: null, systematic mutation set, slight to moderate growth inhibition relative to wt PMID:38419072
- PET54: null, systematic mutation set, slight to moderate growth inhibition relative to wt PMID:38419072
- PEX11: null, classical genetics, oleate-containing media (0.1%), young and old null cells show reduced or no growth relative to wt in the presence of apoptosis induc PMID:31273644
- PEX32: null, systematic mutation set, slight to moderate growth inhibition relative to wt PMID:38419072

Parent terms: is a resistance to chemicals: decreased
